Organism: Homo sapiens
Source: DGIdb

Targets (7):
- BRAF (B-Raf proto-oncogene, serine/threonine kinase): JAX-CKB
- NRAS (NRAS proto-oncogene, GTPase): JAX-CKB
- HRAS (HRas proto-oncogene, GTPase): JAX-CKB
- MAP2K1 (mitogen-activated protein kinase kinase 1): inhibitor; GuideToPharmacology, JAX-CKB
- PTEN (phosphatase and tensin homolog): JAX-CKB
- FLT3 (fms related receptor tyrosine kinase 3): JAX-CKB
- MAP3K1 (mitogen-activated protein kinase kinase kinase 1): inhibitor; GuideToPharmacology

Compound: E6201
